geranylgeranyl diphosphate catabolic process
Canis lupus familiaris, Gene Ontology annotations

The chemical reactions and pathways resulting in the breakdown of geranylgeranyl diphosphate.

Identifier: GO:1902247
Synonyms: geranylgeranyl diphosphate breakdown; geranylgeranyl diphosphate catabolism; geranylgeranyl diphosphate degradation
Parent terms: is a phospholipid catabolic process; is a terpenoid catabolic process; is a geranylgeranyl diphosphate metabolic process
Aspect: biological process
Evidence codes: IEA electronic annotation

Genes annotated directly (1):
- PLPP6 (phospholipid phosphatase 6): involved in, IEA
